Neisseria lactamica: curated Gene Ontology annotations
Source: UniProt-GOA
Evidence codes: ISS sequence or structural similarity

peptidoglycan glycosyltransferase activity (molecular function, GO:0008955)
- mrcA (Penicillin-binding protein 1A): enables, ISS

serine-type D-Ala-D-Ala carboxypeptidase activity (molecular function, GO:0009002)
- mrcA: enables, ISS
